Transcription factor: OTP (orthopedia homeobox)
Species: Homo sapiens
Database: ChEA3, ARCHS4 co-expression library
Content: the 300 genes whose expression follows the factor's most closely across public RNA-seq samples

Co-expressed genes (300):
SUCLA2P3 PAX7 ARL6IP1P2 MTCO1P12 HNRNPA1P4 EIF4A1P13 YBX1P2 SESTD1 SUCLA2P2 RGMB TENM2 NREP FAM8A6P TUBA1A EBF2 ZNF804A MAGOH2P PTCHD1 RSF1 SPATA21 NCAM1 TUBB2B DCC TREH IFI27L2
TBCA MARCKSL1 CBLN4 ZC2HC1A MEIS2 DPYSL5 LHX5 STMN1 MAB21L1 INA ELAVL2 CEBPZOS TAGLN3 GAP43 SLC7A14 ELAVL4 CELF4 ZNF536 STMN4 NDST3 INSM2 CYCSP34 CDK5R1 KLF2P2 NSG2
BASP1 TUBB3 STMN2 OR51H1 EN2 CCDC184 PAK5 MAPT BEX5 IER5 SCHIP1 PRDM8 KLHL35 TUBB2A NDN P2RX3 SMIM18 LRRN3 PKIA AKAP7 ST8SIA2 ESRRG DPYSL3 LYSET ST18
ABCD1P2 ATAT1 EHMT1 GPC2 MAP6 EYA2 HSP90AA1 LMO1 ALKAL1 NHLH2 SUPT20HL1 ZNF747 CRMP1 SPDYE15 MATCAP1 UCHL1 JPT1 PTPRN2 KALRN DPYSL4 NECTIN3 ZBTB20 ZNF766 GNG3 NRP2
ATCAY HMGB3P26 VN1R91P RPL39P5 MLLT11 NSG1 TRIM67 GPM6A KIDINS220 SP9 CACNG2 NOVA1 LHX1 BEX1 DNER NKAIN1 MAP2 TRMT10C APBB1 SCRT2 RUFY3 TTC3 DBX1 CICP17 NLN
SCN3A OTUD6A UBE2NL KCNK15 KLHL29 SHD RPL7P24 CEP41 TRIM23 KIAA0408 CXXC4 PCDH17 DOK6 NHLH1 CNTN2 GTF2IRD1P1 AJAP1 SNURF POU3F4 PIGUP1 CRABP1 ELAVL3 MITD1 MAGED4B OR4A43P
GPR173 SEC63P1 EBF1 ENKD1 TCAF1 CASTOR3P SBK1 SLC32A1 BTBD7P1 RAC1P2 H3-3A TCF12 KLHDC8A NNAT GRIK2 RPL23AP94 EBF3 EGFL8 RTN1 NGRN RND3 EIF1B BEND5 SUDS3P1 IGBP1P3
GSTA4 CELF3 FMN2 GLCCI1 TACR3 HPF1 TERF2IP APC2 SOX4 FNBP1L XKR4 XKR9 DAAM1 PRYP5 MT-ATP8 DPF1 NAP1L5 MYT1L HCN4 ZNF880 TPSG1 TRPC5 GALK2 MTND3P19 ARK2C
KIF21B MORF4 L2HGDH MSANTD3-TMEFF1 BICD1 GABRB3 NYAP2 TMSB10 SVOP PAK3 ST6GAL2 SEPTIN3 ARMC10 MORN4 ZNF445 FRG1KP PCBP4 SLITRK1 TCEAL7 NBEA ADARB2 VAT1L PEG10 RPAIN SMPD4P2
PNMA1 GDAP1L1 HLFP1 ZNF506 RUNDC3B LRRN1 RPL5P9 GTF2IP1 CSRNP2 ASH2LP1 GPR27 TMEM169 KIF21A GDI1 MEX3C TAS2R30 REM2 KLC1 NOVA2 AP3B2 ATP9A BRSK2 MAP1B SHROOM2 GRIN3B
ACBD7 CNIH2 SEZ6L2 CLASP2 UBE2V2 CNTN1 DCLK2 LAMP5 TIGD7 KCTD7 SH3GL3 EPHA6 CYB5R4 CDH7 VPS28 DTX3 PPM1L ZFP90 CSRNP3 AUTS2 TMSB15A SLIT1 CDKL5 PCDHB19P HERC2P8
HSDL1 SORCS1 RABL2A HERC2P5 XRCC6P2 SCN3B TUBAP2 CELF5 ZNF428 ADGRL3 INSM1 ZFP69 DDAH2 KIF5C RND2 MACROH2A2 DHX57 TPI1P1 RCN2 PCDHB16 DACH1 PPP3CB ZNF300 DDX50P1 REEP1
